Situs inversus
Homo sapiens, Enrichr library Jensen DISEASES

Set type: genes associated with a disease
Resource: http://diseases.jensenlab.org/

Genes (45):
DNAAF3, RFX4, DNAH11, DNAAF1, NPHP1, DNAAF2, DNAH5, SPATA4, SERPINE2, CFAP53, DRC2, DNAH9, RSPH9, DRC4, CCDC40, HAND1, NPHP3, DNAAF11, INSL6, FOXJ1, CIMAP3, CFAP221, IQCB1, KIF3A, RSPH4A,
GLOD4, PKD1L1, LZTFL1, DNAI2, DPCD, PLXNB2, DYNC2LI1, ODAD1, RSPH1, CCDC39, SEC24B, MYO1D, INVS, DNAL4, SPAG16, ODAD2, HES7, DYNLT2, DNAI1, PKD2
